RTN2 (Saccharomyces cerevisiae): relations recorded in curated interaction databases

RTN2 interacts with CCR4 (BioGRID) [PMID 29158339]; CCT3 (IntAct) [PMID 19536198]; DNM1 (IntAct) [PMID 28183979]; MID2 (IntAct) [PMID 28183979]; NAB2 (BioGRID) [PMID 19840948]; RTN1 (BioGRID) [PMID 16002643].